Organism: Canis lupus familiaris
Source: Gene Ontology annotations
Aspect: cellular component
Evidence codes: IEA electronic annotation

Genes annotated directly: is active in, IEA (12):
- CADPS2 (calcium dependent secretion activator 2)
- KCNJ9 (potassium inwardly rectifying channel subfamily J member 9)
- UNC13C (unc-13 homolog C)
- PPFIA4 (PTPRF interacting protein alpha 4)
- KCNJ3 (potassium inwardly rectifying channel subfamily J member 3)
- CALB2 (calbindin 2)
- GRID2IP (Grid2 interacting protein)
- CNTN6 (contactin 6)
- CBLN3 (cerebellin 3 precursor)
- CBLN1 (cerebellin 1 precursor)
- CTNNA2 (catenin alpha 2)
- GRID2 (glutamate ionotropic receptor delta type subunit 2)

GO term: parallel fiber to Purkinje cell synapse
An excitatory synapse formed by the parallel fibers of granule cells synapsing onto the dendrites of Purkinje cells.
Identifier: GO:0098688
Parent terms: is a excitatory synapse
